# auditory receptor cell morphogenesis

Organism: Xenopus tropicalis
Source: Gene Ontology annotations
Aspect: biological process
Evidence codes: IBA biological aspect of ancestor

Any process that alters the size or shape of an auditory receptor cell.

Genes annotated directly (1):
- ush1c (USH1 protein network component harmonin): involved in, IBA

Further genes annotated to more specific terms (2):
- pdzd7 (PDZ domain containing 7)
- whrn (whirlin)

Identifier: GO:0002093
Parent terms: is a embryonic morphogenesis; is a cell morphogenesis involved in neuron differentiation; part of inner ear morphogenesis; part of auditory receptor cell development
Child terms with annotated genes: auditory receptor cell stereocilium organization (2)
